GO term: cholinesterase activity
Species: Danio rerio
Database: Gene Ontology annotations
Description: Catalysis of the reaction: an acylcholine + H2O = choline + a carboxylic acid anion.
Identifier: GO:0004104
Parent terms: is a carboxylic ester hydrolase activity
Child terms with annotated genes: acetylcholinesterase activity (1)
Aspect: molecular function
Evidence codes: IBA biological aspect of ancestor; IDA direct assay; IEA electronic annotation

Genes annotated directly (1):
- ces2b (carboxylesterase 2b): enables, IDA PMID:33662568; IBA

Genes annotated directly: enables, IEA (5):
ache, cel.2, si:dkey-30c15.17, cel.1, si:ch73-89b15.3
